Organism: Mus musculus
Source: miEAA, GO Annotations indirect mature

microRNAs (12):
- mmu-miR-377-3p
- mmu-miR-466o-3p
- mmu-miR-466i-3p
- mmu-miR-362-3p
- mmu-miR-466l-3p
- mmu-miR-692
- mmu-miR-410-3p
- mmu-miR-329-3p
- mmu-miR-344d-3p
- mmu-miR-466m-3p
- mmu-miR-466f-3p
- mmu-miR-344e-3p

microRNA set: septin ring organization (GO:0031106)
